Organism: Homo sapiens
Source: Rat Genome Database disease ontology annotations
Evidence codes: IAGP association of genotype and phenotype

Genes annotated directly (1):
- CACNB4 (calcium voltage-gated channel auxiliary subunit beta 4): IAGP from ClinVar; IAGP from OMIM; IAGP from ClinVar PMID:10762541; 1 more

Disease: Idiopathic Generalized Epilepsy 9
An idiopathic generalized epilepsy that has material basis in heterozygous mutation in the CACNB4 on chromosome 2q23.3.
Identifier: DOID:9009314
Synonyms: EIG9
Parent terms: is a Idiopathic Generalized Epilepsy
